Organism: Homo sapiens
Source: DGIdb

Targets (15):
- ABCB1 (ATP binding cassette subfamily B member 1): NCI
- ATAD5 (ATPase family AAA domain containing 5): DTC
- BGLAP (bone gamma-carboxyglutamate protein): NCI
- CYP1A1 (cytochrome P450 family 1 subfamily A member 1): NCI
- CYP2C19 (cytochrome P450 family 2 subfamily C member 19): DTC
- CYP2D6 (cytochrome P450 family 2 subfamily D member 6 (gene/pseudogene)): DTC
- CYP3A4 (cytochrome P450 family 3 subfamily A member 4): DTC
- ESRRA (estrogen related receptor alpha): agonist; GuideToPharmacology
- ESRRB (estrogen related receptor beta): agonist; GuideToPharmacology
- ESRRG (estrogen related receptor gamma): agonist; GuideToPharmacology
- MAPK1 (mitogen-activated protein kinase 1): DTC
- NPC1 (NPC intracellular cholesterol transporter 1): DTC
- RAB9A (RAB9A, member RAS oncogene family): DTC
- SMN1 (survival of motor neuron 1, telomeric): DTC
- SMN2 (survival of motor neuron 2, centromeric): DTC

Compound: BIOCHANIN A
